negative regulation of vascular smooth muscle cell differentiation
Homo sapiens, miEAA, miRPathDB GO Biological process mature

microRNAs (6):
hsa-miR-140-5p, hsa-miR-143-3p, hsa-miR-182-5p, hsa-miR-184, hsa-miR-200a-3p, hsa-miR-29b-3p
